salivary gland carcinoma
Mus musculus, Alliance of Genome Resources disease annotations

A salivary gland cancer that has material basis in epithelial cells.

Identifier: DOID:0050904
Parent terms: is a carcinoma; is a salivary gland cancer
Child terms with annotated genes: salivary gland adenoid cystic carcinoma (3)
Evidence codes: IEA electronic annotation

Associated genes (2):
- Kdr (kinase insert domain protein receptor): marker via orthology, IEA based on KDR (Hsa)
- Ptgs1 (prostaglandin-endoperoxide synthase 1): marker via orthology, IEA based on PTGS1 (Hsa)

Further genes annotated to more specific terms (3):
Mir155, Mtus1, Uchl1
